Organism: Homo sapiens
Source: Orphanet rare diseases and associated genes

Associated genes (1):
- PDYN (prodynorphin): disease-causing germline mutation(s)

Disease: Spinocerebellar ataxia type 23
Spinocerebellar ataxia type 23 (SCA23) is a very rare subtype of type I autosomal dominant cerebellar ataxia (ADCA type I). It is characterized by gait ataxia, dysarthria, slowed saccades, ocular dysmetria, Babinski sign and hyperreflexia.
Identifier: ORPHA:101108
Parent terms: is a Autosomal dominant cerebellar ataxia type I
